# negative regulation of keratinocyte proliferation

Organism: Macaca mulatta
Source: Gene Ontology annotations
Aspect: biological process
Evidence codes: IEA electronic annotation; ISS sequence or structural similarity

Any process that decreases the rate, frequency or extent of keratinocyte proliferation. Keratinocyte proliferation is the multiplication or reproduction of keratinocytes, resulting in the expansion of a cell population.

Genes annotated directly (1):
- MED1 (mediator complex subunit 1): involved in, IEA; ISS

Genes annotated directly: involved in, IEA (5):
KLF9 PTPRK FGFR2 SNAI2 VDR

Identifier: GO:0010839
Parent terms: is a regulation of keratinocyte proliferation; is a negative regulation of epithelial cell proliferation
Regulates: negatively regulates keratinocyte proliferation
